Organism: Mus musculus
Source: Alliance of Genome Resources curated wild-type expression
Aspect: anatomical structure

Genes expressed here (79):
- Olig3 (oligodendrocyte transcription factor 3): (TS19, knock-in reporter) PMID:16145668
- Srgap3 (SLIT-ROBO Rho GTPase activating protein 3): (TS19, RNA in situ) PMID:19137586
- Glis3 (GLIS family zinc finger 3): (TS17, RNA in situ) PMID:14500813; (TS19, RNA in situ) PMID:14500813
- Dlx5 (distal-less homeobox 5): (TS14, RNA in situ) PMID:10433912
- Foxd3 (forkhead box D3): (TS17, RNA in situ) PMID:9767163; (TS13, RNA in situ) PMID:9767163
- Msx2 (msh homeobox 2): (TS17, immunohistochemistry) PMID:15469980; (TS17, immunohistochemistry) PMID:18539113; 2 more
- Srgap2 (SLIT-ROBO Rho GTPase activating protein 2): (TS19, RNA in situ) PMID:19137586
- Lhx2 (LIM homeobox protein 2): (TS18, RNA in situ) PMID:11091089
- Wif1 (Wnt inhibitory factor 1): (TS18, RNA in situ) PMID:18586116
- Cd9 (CD9 antigen): (TS18, immunohistochemistry) PMID:8838570
- Slit3 (slit guidance ligand 3): (TS15, RNA in situ) PMID:10349621; (TS19, RNA in situ) PMID:10349621; 1 more
- Zic1 (zinc finger protein of the cerebellum 1): (TS15, RNA in situ) PMID:15895369
- Shroom3 (shroom family member 3): (TS17, knock-in reporter) PMID:10589677
- Epha2 (Eph receptor A2): (TS16, RNA in situ) PMID:7918100
- Rspo3 (R-spondin 3): (TS15, knock-in reporter) PMID:16963017
- Cdh11 (cadherin 11): (TS14, RNA in situ) PMID:7750650; (TS15, RNA in situ) PMID:7750650; 1 more
- Myc (Myc proto-oncogene, bHLH transcription factor): (TS17, RNA in situ) PMID:8521822
- Gdf7 (growth differentiation factor 7): (TS19, RNA in situ) PMID:33892704; (TS17, RNA in situ) PMID:33892704
- Notch2 (notch 2): (TS15, knock-in reporter) PMID:10393120; (TS17, RNA in situ) PMID:12242712; 1 more
- Cux2 (cut-like homeobox 2): (TS19, RNA in situ) PMID:12971989; (TS17, RNA in situ) PMID:12971989
- Nr4a3 (nuclear receptor subfamily 4, group A, member 3): (TS19, RNA in situ) PMID:8961274
- Zic5 (zinc finger protein of the cerebellum 5): (TS14, RNA in situ) PMID:11044622; (TS17, RNA in situ) PMID:11044622
- Celsr1 (cadherin, EGF LAG seven-pass G-type receptor 1): (TS16, RNA in situ) PMID:9858697
- Mtcl1 (microtubule crosslinking factor 1): (TS15, RNA in situ) PMID:14613977
- Gtf2ird1 (general transcription factor II I repeat domain-containing 1): (TS19, immunohistochemistry) PMID:12971990; (TS15, immunohistochemistry) PMID:12971990; 2 more
- Draxin (dorsal inhibitory axon guidance protein): (TS17, knock-in reporter) PMID:27649978
- Ccn2 (cellular communication network factor 2): (TS13, RNA in situ) PMID:15376321
- Slit1 (slit guidance ligand 1): (TS13, RNA in situ) PMID:10433822; (TS13, RNA in situ) PMID:20941780; 7 more
- Slit2 (slit guidance ligand 2): (TS17, RNA in situ) PMID:10433822; (TS17, RNA in situ) PMID:10349621; 6 more
- Pax3 (paired box 3): (TS13, RNA in situ) PMID:7911756; (TS15, RNA in situ) PMID:10556048
- Igsf8 (immunoglobulin superfamily, member 8): (TS19, RNA in situ) PMID:12595239
- Msx1 (msh homeobox 1): (TS19, RNA in situ) PMID:15899870; (TS19, RNA in situ) PMID:33892704; 6 more
- Aldh1a2 (aldehyde dehydrogenase family 1, subfamily A2): (TS17, RNA in situ) PMID:33892704; (TS17, RNA in situ) PMID:20081195; 5 more
- Id3 (inhibitor of DNA binding 3): (TS19, RNA in situ) PMID:8989524; (TS16, immunohistochemistry) PMID:15469980
- Smad1 (SMAD family member 1): (TS16, immunohistochemistry) PMID:15469980
- Zic4 (zinc finger protein of the cerebellum 4): (TS17, RNA in situ) PMID:15895369
- Sema3a (sema domain, immunoglobulin domain (Ig), short basic domain, secreted, (semaphorin) 3A): (TS15, RNA in situ) PMID:7748562
- Axin2 (axin 2): (TS17, RNA in situ) PMID:11809808; (TS19, RNA in situ) PMID:11809808
- Bmp6 (bone morphogenetic protein 6): (TS17, immunohistochemistry) PMID:15469980; (TS15, RNA in situ) PMID:9056639; 3 more
- Adcyap1r1 (adenylate cyclase activating polypeptide 1 receptor 1): (TS19, RNA in situ) PMID:9729410; (TS17, RNA in situ) PMID:9729410
- Efnb1 (ephrin B1): (TS15, RNA in situ) PMID:8903354
- Hip1r (huntingtin interacting protein 1 related): (TS17, RNA in situ) PMID:19026994
- Nrp2 (neuropilin 2): (TS19, RNA in situ) PMID:9331348
- Bambi (BMP and activin membrane-bound inhibitor): (TS19, RNA in situ) PMID:33892704
- Fam181b (family with sequence similarity 181, member B): (TS17, RNA in situ) PMID:26407640; (TS15, RNA in situ) PMID:26407640; 2 more
- Pax6 (paired box 6): (TS15, RNA in situ) PMID:7915533
- Sox9 (SRY (sex determining region Y)-box 9): (TS15, RNA in situ) PMID:9119111
- Vangl2 (VANGL planar cell polarity 2): (TS17, immunohistochemistry) PMID:16962386
- Grem1 (gremlin 1, DAN family BMP antagonist): (TS15, RNA in situ) PMID:10208746
- Wnt3 (WNT family member 3): (TS15, RNA in situ) PMID:8275860; (TS18, RNA in situ) PMID:15950605
- Wnt1 (WNT family member 1): (TS17, RNA in situ) PMID:15469980; (TS17, RNA in situ) PMID:17488627; 7 more
- Olfml3 (olfactomedin-like 3): (TS17, knock-in reporter) PMID:16172977
- Plxna2 (plexin A2): (TS17, RNA in situ) PMID:11688557
- Zic2 (zinc finger protein of the cerebellum 2): (TS15, RNA in situ) PMID:15895369; (TS17, immunohistochemistry) PMID:12799086
- Id2 (inhibitor of DNA binding 2): (TS19, RNA in situ) PMID:8989524
- Hoxb9 (homeobox B9): (TS19, RNA in situ) PMID:15899870
- Nog (noggin): (TS15, RNA in situ) PMID:9585504
- Wnt3a (WNT family member 3A): (TS15, RNA in situ) PMID:8275860; (TS15, RNA in situ) PMID:12421714; 6 more
- Efnb3 (ephrin B3): (TS16, RNA in situ) PMID:8808709
- Vasn (vasorin): (TS15, knock-in reporter) PMID:22426063; (TS15, RNA in situ) PMID:22426063
- Ngfr (nerve growth factor receptor (TNFR superfamily, member 16)): (TS19, immunohistochemistry) PMID:9895316
- Id1 (inhibitor of DNA binding 1, HLH protein): (TS19, RNA in situ) PMID:15899870; (TS19, RNA in situ) PMID:8989524; 3 more
- Pald1 (phosphatase domain containing, paladin 1): (TS17, knock-in reporter) PMID:22354871
- Hoxc8 (homeobox C8): (TS17, immunohistochemistry) PMID:9723177
- Hnf1b (HNF1 homeobox B): (TS15, knock-in reporter) PMID:10518496; (TS16, knock-in reporter) PMID:10518495
- Notch3 (notch 3): (TS17, RNA in situ) PMID:12242712
- Peg3 (paternally expressed 3): (TS18, immunohistochemistry) PMID:21709251
- Nrarp (Notch-regulated ankyrin repeat protein): (TS17, RNA in situ) PMID:11783997
- Sulf2 (sulfatase 2): (TS15, RNA in situ) PMID:17116694; (TS17, RNA in situ) PMID:17116694
- Adcyap1 (adenylate cyclase activating polypeptide 1): (TS19, RNA in situ) PMID:9729410
- Anxa4 (annexin A4): (TS17, immunohistochemistry) PMID:8744441
- Bmp7 (bone morphogenetic protein 7): (TS14, RNA in situ) PMID:9006062
- Notch1 (notch 1): (TS17, RNA in situ) PMID:12242712; (TS17, RNA in situ) PMID:8645602
- Hs6st1 (heparan sulfate 6-O-sulfotransferase 1): (TS15, RNA in situ) PMID:15499561
- Rspo1 (R-spondin 1): (TS15, RNA in situ) PMID:17035101; (TS14, RNA in situ) PMID:14732490; 3 more
- Mafb (MAF bZIP transcription factor B): (TS16, immunohistochemistry) PMID:10693804
- Bmper (BMP-binding endothelial regulator): (TS16, RNA in situ) PMID:14516682; (TS17, RNA in situ) PMID:19026994; 1 more
- Zfp704 (zinc finger protein 704): (TS19, knock-in reporter) PMID:17693064
- Lmx1a (LIM homeobox transcription factor 1 alpha): (TS19, RNA in situ) PMID:16364898; (TS19, RNA in situ) PMID:10693804; 4 more

Structure: neural tube roof plate
Identifier: EMAPA:16168
Parent terms: part of neural tube
